# proteasome complex

Organism: Candida parapsilosis CDC317
Source: Gene Ontology annotations
Aspect: cellular component
Evidence codes: IEA electronic annotation

A large multisubunit complex which catalyzes protein degradation, found in eukaryotes, archaea and some bacteria. In eukaryotes, this complex consists of the barrel shaped proteasome core complex and one or two associated proteins or complexes that act in regulating entry into or exit from the core.

Genes annotated directly: part of, IEA (4):
RPN3 RPN2 RPN1 CPAR2_700170

Further genes annotated to more specific terms (18):
CPAR2_100380, CPAR2_403290, CPAR2_806460, PRE1, PRE10, PRE2, PRE3, PRE5, PRE6, PRE8, PRE9, PUP1, PUP2, PUP3, RPN10, RPN8, RPT2, SCL1

Identifier: GO:0000502
Synonyms: proteasome
Parent terms: is a intracellular protein-containing complex; is a endopeptidase complex
Child terms with annotated genes: proteasome core complex (14); proteasome accessory complex (4)
